Organism: Homo sapiens
Source: Enrichr library Rummagene kinases
Set type: gene sets mined from supplementary tables of open-access papers
Resource: https://rummagene.com/

Genes (1052):
ABAT, ABCA3, ABCA6, ABCC5, ABCC9, ABI3BP, ABLIM1, ABLIM3, ABTB3, ACACB, ACADSB, ACBD4, ACSF2, ACSM3, ACSS1, ACTC1, ACYP2, ADAM23, ADAMTS5, ADCY2, ADD3, ADGRD1, ADH4, ADRA1B, AFAP1L2,
AFF1, AFF3, AGAP1, AGMO, AGO4, AGPS, AICDA, AIDA, AJAP1, AK5, AKAP13, AKAP7, AKT3, ALDH3A2, ALDH5A1, ALDH6A1, ALDH7A1, AMY1A, AMY1B, AMY1C, AMY2A, AMY2B, ANAPC10, ANGEL2, ANK2,
ANKAR, ANKRA2, ANKRD10, ANKRD28, ANKRD29, ANKRD6, ANKS1A, ANO1, ANO2, ANP32A, ANP32CP, ANTXR2, ANXA3, ANXA4, AOAH, AOPEP, APAF1, APBB2, APBB3, APPL2, ARHGAP10, ARHGAP12, ARHGAP18, ARHGAP21, ARHGAP25,
ARHGAP26, ARHGAP33, ARHGEF26, ARHGEF28, ARHGEF6, ARHGEF7, ARHGEF9, ARID1B, ARID4A, ARID5B, ARL15, ARMC2, ARMH4, ARRDC2, ARSG, ASAP1, ASAP2, ATG10, ATG2B, ATL1, ATOSA, ATP10A, ATP10D, ATP6V1E2, ATP9A,
ATXN1, ATXN3, AUH, B4GALNT3, BACH2, BAIAP2L2, BBS2, BBS9, BCAS3, BCKDHB, BCL2, BCL2L11, BCL7A, BEND7, BICC1, BICRAL, BLTP1, BMP4, BMP5, BMP6, BMPR2, BNIP3L, BOC, BPHL, BPTF,
BRD8, BTBD8, BTBD9, C1QTNF7, C2CD5, C5, C8orf44-SGK3, CABLES1, CACHD1, CADM1, CALCOCO1, CARMIL1, CASP6, CASTOR2, CASTOR3P, CAT, CATSPER2, CBX7, CCDC125, CCDC146, CCDC171, CCDC191, CCDC28A, CCDC30, CCDC40,
CCDC68, CCDC7, CCDC88A, CCDC92, CCND3, CCNG2, CCSAP, CD109, CD200, CD47, CD99, CDC14B, CDC14C, CDC42BPA, CDH13, CDH2, CDHR3, CDK15, CDK19, CDK6, CELF2, CENPC, CEP112, CEP120, CEP126,
CEP192, CEP350, CEP95, CERS6, CETN3, CFAP70, CFH, CFLAR, CHD6, CHRFAM7A, CHRNA7, CHST7, CILK1, CKB, CKM, CLASP1, CLASP2, CLCN4, CLIC6, CLMP, CMKLR2, CMYA5, CNBD1, CNKSR2, CNKSR3,
CNNM3, CNTN4, CNTRL, COBLL1, COL14A1, COL22A1, COL24A1, COL4A1, COL4A2, COL4A3, COL8A1, COL9A2, COLEC12, COLGALT2, CORIN, CP, CPE, CPEB1, CPEB2, CPEB3, CPED1, CPOX, CPT1A, CPXM2, CRACD,
CRADD, CREBL2, CREBRF, CRELD1, CRIM1, CRISPLD1, CRPPA, CRYBG3, CSAD, CSNK1E, CSRNP3, CTBP2, CTDSPL, CTTNBP2, CUBN, CUL4B, CXCL13, CYBRD1, CYP19A1, CYP27A1, CYP8B1, CYS1, DAAM2, DAPK1, DCAF6,
DCDC2C, DDAH1, DDX60, DENND1A, DENND4C, DENND5B, DENND6B, DERA, DES, DGKH, DHX40, DIP2C, DIPK1C, DLG2, DMTF1, DNAAF9, DNAH1, DNAI4, DNAJC6, DNER, DOCK1, DOCK10, DOCK11, DOCK5, DOCK9,
DOK6, DPYD, DPYSL2, DPYSL3, DST, DTWD2, DTX4, DUOXA1, DUSP19, DYNC2LI1, DYRK2, DZIP1, EBF3, ECHDC2, EDIL3, EEF1A2, EEF2K, EEIG2, EFCAB6, EFCAB7, EFHD1, EFR3A, EGFR, EIF4E3, ELAPOR2,
ELF1, ELMO1, EMILIN3, ENC1, ENOX1, ENOX2, ENPP1, ENTREP1, EPB41L1, EPB41L4A, EPHA3, EPS15, ERGIC1, ERRFI1, ESR1, ESYT2, ETV1, ETV5, EVA1C, EVC, EVL, EYA2, EZH1, FAM111A, FAM117B,
FAM13A, FAM180A, FAM43B, FAM78B, FAM81A, FAT4, FAXDC2, FBF1, FBLN5, FBN2, FBXL20, FBXL3, FBXO32, FBXO33, FBXO42, FBXW4, FCHO2, FGD4, FGD5, FGF1, FGF14, FGF9, FGFR1OP2, FGGY, FHIT,
FIGN, FLI1, FMNL2, FMNL3, FMO4, FMOD, FNBP1, FNDC1, FNIP2, FOXN3, FOXO3, FOXP1, FREM1, FRZB, FSD1L, FYCO1, FZD4, GAB1, GABPA, GALC, GALNT18, GALNT7, GAMT, GANC, GAREM1,
GAS2, GATA6, GDF6, GDF7, GDPD5, GEMIN8, GHR, GLCCI1, GLDN, GLI3, GLIPR1L2, GLIS1, GLT8D2, GNAI1, GNAL, GNB5, GNRH1, GOLM1, GPBAR1, GPCPD1, GPI, GPLD1, GPR137B, GPR39, GPRC5B,
GPT2, GRB10, GREB1, GSDME, GTF2A1, GULP1, HACE1, HAPLN1, HBB, HBD, HBP1, HEATR5A, HECA, HEG1, HEMK2, HERC1, HERC3, HEY1, HHIP, HIP1, HLF, HLTF, HMGCL, HMGCLL1, HNMT,
HPS3, HS3ST1, HSD17B11, HTR4, HYDIN, ICA1L, IFT140, IFT38, IGF1R, IGFBP5, IKZF2, IKZF5, IL16, IL17RD, IMPA1, INPP4A, INPP5A, INSR, INTS3, IQGAP2, IQSEC3, IRAG2, IRAK3, IRF2, IRF3,
IRS1, IRS2, ISCA1, ITGA1, ITGA2, ITGA8, ITGA9, ITGB8, ITPK1, ITPR3, ITSN1, IVNS1ABP, JAK1, JAK2, JAM2, JAZF1, JCAD, JMY, KALRN, KANSL1, KANTR, KAT2B, KAT6B, KATNAL1, KBTBD12,
KBTBD3, KCNAB1, KCNIP1, KCNMA1, KCNMB4, KCNQ3, KCNT2, KCTD1, KCTD18, KCTD3, KCTD8, KCTD9, KDM1A, KDM3A, KHNYN, KIDINS220, KIF13A, KIF13B, KIF3C, KIF5C, KIRREL3, KIZ, KL, KLC1, KLF12,
KLF15, KLF3, KLF7, KLHL24, KLHL27, KLHL29, KLHL3, LAMA2, LAMA3, LAMB1, LANCL1, LCA5, LCMT1, LDAF1, LDB1, LDLRAD4, LEF1, LEPR, LHFPL6, LIFR, LIMS2, LIN7A, LMF1, LMLN, LMO4,
LMO7, LMX1A, LPAR1, LPXN, LRCH1, LRMDA, LRRC34, LRRC37A, LRRC37A2, LRRC37A3, LRRC37B, LRRC4C, LRRC8B, LRRCC1, LRRK2, LTBP2, LUZP2, LYPLAL1, LYSMD4, MACF1, MAFK, MAGI2, MALRD1, MAMDC2, MAP1B,
MAP2, MAP3K3, MAP3K4, MAP6, MAPK8, MARCHF8, MARF1, MARK1, MARVELD1, MASP1, MB, MBNL2, MBNL3, MBOAT1, MBOAT2, MBTPS1, MDFIC, MEAK7, MED13L, MEF2A, MEGF6, MEIS2, MEOX2, MEST, MET,
METTL24, MFAP5, MGMT, MIS18BP1, MISP3, MITF, MLLT3, MME, MOB3B, MPPED2, MRNIP, MTARC2, MTMR12, MTMR14, MTR, MTSS1, MTURN, MTUS1, MUSK, MXD4, MXI1, MYH10, MYH7, MYL2, MYO15B,
MYO1D, MYO1E, MYO9A, MYOC, N4BP2L1, NAALADL2, NAB1, NALF1, NAP1L1, NBEA, NBEAL1, NBR1, NCAM1, NCKAP5, NCKIPSD, NCOA2, NDC80, NDUFAF6, NECTIN3, NEK11, NEO1, NFASC, NHS, NHSL1, NIBAN1,
NIN, NINJ2, NIPSNAP2, NKAIN3, NLGN4X, NLGN4Y, NLRP1, NOX4, NPAS3, NPFFR2, NPPA, NPPB, NR3C2, NREP, NRG3, NRK, NRXN3, NT5C2, NTAN1, NTM, NTN4, NUBPL, OGA, OGFRL1, OMD,
OSBPL1A, OSCP1, OTUD7A, PACRG, PACSIN2, PAIP2, PALM2AKAP2, PAM, PAPLN, PAPSS1, PARD3B, PARP4, PBX1, PBX3, PC, PCM1, PCMTD1, PCMTD2, PCNX2, PCOLCE2, PCSK6, PDCD4, PDE3A, PDE5A, PDE7B,
PDGFA, PDGFD, PDK4, PDLIM1, PDXK, PDZD2, PDZRN3, PEAK1, PELI2, PGR, PHACTR1, PHF19, PHF21B, PHIP, PHLPP1, PI16, PIGZ, PIK3C3, PIK3CA, PIK3IP1, PINK1, PIP4K2A, PITPNM2, PIWIL4, PKD2,
PKN2, PLA2R1, PLAGL1, PLB1, PLCB4, PLCE1, PLEKHA1, PLEKHA2, PLEKHA5, PLEKHG1, PLEKHH2, PLEKHM3, PLSCR4, PLXDC2, PLXNA2, PM20D2, PNPLA7, POC1B, PODNL1, POGZ, PON2, POSTN, PPFIBP1, PPFIBP2, PPIL6,
PPM1B, PPM1K, PPP1CB, PPP1CC, PPP2R1B, PPP2R2B, PRCD, PRELID2, PREX2, PRICKLE2, PRIMA1, PRIMPOL, PRKAG2, PRKAR1B, PRKAR2B, PRKCE, PRKCH, PRKN, PRKX, PRKY, PRMT7, PRR16, PRR5, PRRG4, PRSS23,
PRTG, PTBP2, PTGR3, PTK2B, PTPDC1, PTPN13, PTPN21, PTPN3, PTPN4, PTPN9, PTPRF, PTPRM, PTPRT, PWWP3B, QPCT, QTMAN, RAB11FIP3, RAB40A, RAB40AL, RAB40B, RAD51B, RAD52, RADIL, RAI2, RALBP1,
RANBP17, RANBP9, RAPGEF2, RAPGEF5, RARB, RASA2, RASEF, RAVER2, RB1CC1, RBL2, RBM45, RBMS3, REPS1, REPS2, RETREG1, RETREG3, RFLNB, RFTN2, RFX3, RGCC, RGL1, RGL2, RGN, RGS11, RGS7BP,
RHEBL1, RHOBTB1, RHOBTB3, RHOU, RIMKLB, RIMS1, RIN2, RMND5A, RNF115, RNF125, RNF130, RNF135, RNF150, RNF170, RNF19B, RNF217, ROR1, RORA, RPH3AL, RPS6KA5, RSRP1, RUFY3, RUNX1T1, RXRA, RYR3,
SAMD9L, SANBR, SCARA3, SCN7A, SCUBE2, SDR42E2, SEC31B, SECISBP2L, SEPTIN11, SERPINB9, SERTAD2, SESN1, SESN3, SETDB2, SEZ6L, SFRP4, SGIP1, SGK3, SH3BGRL, SH3GLB2, SH3RF3, SHOC1, SHROOM3, SIPA1L1, SLC10A6,
SLC12A6, SLC15A2, SLC22A15, SLC25A27, SLC25A45, SLC35D1, SLC35D2, SLC35E3, SLC38A6, SLC39A10, SLC40A1, SLC41A2, SLC43A1, SLC44A1, SLC44A5, SLC46A3, SLC4A8, SLC67A1, SLCO3A1, SLU7, SLX4IP, SMAD7, SMAD9, SMARCA2, SMARCAL1,
SMC6, SMIM14, SMOC2, SNCAIP, SNX30, SNX7, SOCS2, SORBS1, SORL1, SORT1, SOS2, SOX13, SOX6, SP110, SPATA18, SPATA6, SPECC1, SPEF2, SPESP1, SPIN1, SPINK13, SPOPL, SPPL3, SPRED1, SPRED2,
SPTBN1, SPTLC3, SRD5A3, SSC5D, SSX2IP, ST8SIA4, STIM1, STK17B, STK38, STK39, STX7, SULF1, SULT1C3, SULT1C4, SUPT3H, SUSD4, SVEP1, SWT1, SYNE1, SYNPO2, SYT17, SYTL2, SYTL3, SYTL4, TAFA5,
TAPT1, TASOR, TBC1D12, TBC1D17, TBC1D19, TBC1D32, TBC1D4, TBCK, TBL1XR1, TBX15, TBX5, TCF4, TCP11L1, TCP11L2, TENM1, TERF2IP, TESPA1, TET2, TFDP2, TGFB2, THBS4, THSD4, TIPARP, TLE4, TM7SF3,
TMC7, TMEM116, TMEM131L, TMEM132C, TMEM144, TMEM178A, TMEM185A, TMEM254, TMEM50B, TMEM71, TMEM8B, TMOD1, TNFRSF25, TNMD, TNNI3, TNNT3, TNRC6B, TNS3, TP53INP1, TP63, TPD52L1, TPTEP2-CSNK1E, TRIM2, TRIM23, TRIO,
TRMT1L, TSC22D3, TSHZ2, TTC21A, TTC39B, TTC7B, TTC8, TXNIP, TXNRD3, UACA, UBN2, UBR2, UBXN2A, ULK1, ULK2, UNKL, USP40, USP53, USP54, UST, UTRN, VPS26B, WARS2, WASF2, WASHC3,
WDFY2, WDR19, WDR48, WDR81, WDTC1, WEE1, WNK2, WNT9A, WTIP, XPO1, XRN1, YPEL1, YPEL2, YPEL3, ZBTB10, ZBTB14, ZBTB16, ZBTB20, ZBTB4, ZC3H12B, ZC3H6, ZCCHC14, ZDHHC21, ZFAND5, ZFHX3,
ZFP30, ZFP90, ZMAT1, ZMIZ1, ZNF235, ZNF263, ZNF280D, ZNF362, ZNF365, ZNF382, ZNF420, ZNF438, ZNF462, ZNF471, ZNF483, ZNF516, ZNF532, ZNF608, ZNF667, ZNF670, ZNF704, ZNF710, ZNF780A, ZNF780B, ZNF827,
ZNF846, ZRANB1

Gene list: PMC9528698-NIHMS1835045-supplement-Supp Table 20 9.xlsx-TTN control-Gene TTN
Study: PMC9528698
